protein localization to cytoplasmic microtubule plus-end (GO:1904518)
Homo sapiens, miEAA, GO Annotations indirect mature

microRNAs (64):
- hsa-let-7b-5p
- hsa-miR-1233-5p
- hsa-miR-125b-5p
- hsa-miR-149-5p
- hsa-miR-1537-5p
- hsa-miR-17-3p
- hsa-miR-185-3p
- hsa-miR-1908-5p
- hsa-miR-203a-3p
- hsa-miR-218-5p
- hsa-miR-221-5p
- hsa-miR-29a-3p
- hsa-miR-30a-5p
- hsa-miR-3173-3p
- hsa-miR-3184-5p
- hsa-miR-342-3p
- hsa-miR-3621
- hsa-miR-3622b-5p
- hsa-miR-423-5p
- hsa-miR-4300
- hsa-miR-4418
- hsa-miR-4492
- hsa-miR-4498
- hsa-miR-4508
- hsa-miR-4511
- hsa-miR-455-3p
- hsa-miR-4695-5p
- hsa-miR-4718
- hsa-miR-4720-5p
- hsa-miR-4723-5p
- hsa-miR-4779
- hsa-miR-4781-5p
- hsa-miR-4799-3p
- hsa-miR-484
- hsa-miR-4999-5p
- hsa-miR-5001-5p
- hsa-miR-5008-5p
- hsa-miR-509-3-5p
- hsa-miR-509-5p
- hsa-miR-548b-3p
- hsa-miR-5588-5p
- hsa-miR-5591-5p
- hsa-miR-5698
- hsa-miR-583
- hsa-miR-6090
- hsa-miR-663a
- hsa-miR-6726-5p
- hsa-miR-6778-5p
- hsa-miR-6787-5p
- hsa-miR-6802-5p
- hsa-miR-6815-5p
- hsa-miR-6825-5p
- hsa-miR-6827-5p
- hsa-miR-6865-5p
- hsa-miR-6870-5p
- hsa-miR-6891-5p
- hsa-miR-7106-5p
- hsa-miR-7111-5p
- hsa-miR-744-5p
- hsa-miR-762
- hsa-miR-765
- hsa-miR-7854-3p
- hsa-miR-8073
- hsa-miR-920
